Gene list: Immature Dendritic Cell Stomach Human
Species: Homo sapiens
Database: Enrichr library CellMarker 2024
Set type: marker genes of a cell type
Resource: http://bio-bigdata.hrbmu.edu.cn/CellMarker/

Genes (26):
BLVRB, CD1A, CD1B, CD1C, CD1E, CH25H, CLEC10A, CSF1R, CTNS, DCSTAMP, F13A1, FABP4, FZD2, GUCA1A, HS3ST2, LMAN2L, MMP12, MS4A6A, NUDT9, PITRM1, PPARG, RAP1GAP, SLC7A8, SYT17, TACSTD2,
VASH1
